microRNA set: leukocyte tethering or rolling
Species: Homo sapiens
Database: miEAA, miRPathDB GO Biological process mature

microRNAs (1):
hsa-miR-126-3p
